Organism: Gallus gallus
Source: Gene Ontology annotations
Aspect: molecular function
Evidence codes: IEA electronic annotation

Genes annotated directly (1):
- FUT8 (fucosyltransferase 8): enables, IEA

GO term: glycoprotein 6-alpha-L-fucosyltransferase activity
Catalysis of the reaction: N(4)-{N-acetyl-beta-D-glucosaminyl-(1->2)-alpha-D-mannosyl-(1->3)-[N-acetyl-beta-D-glucosaminyl-(1->2)-alpha-D-mannosyl-(1->6)]-beta-D-mannosyl-(1->4)-N-acetyl-beta-D-glucosaminyl-(1->4)-N-acetyl-beta-D-glucosaminyl}-L-asparagine + GDP-L-fucose = N(4)-{N-acetyl-beta-D-glucosaminyl-(1->2)-alpha-D-mannosyl-(1->3)-[N-acetyl-beta-D-glucosaminyl-(1->2)-alpha-D-mannosyl-(1->6)]-beta-D-mannosyl-(1->4)-N-acetyl-beta-D-glucosaminyl-(1->4)-[alpha-L-fucosyl-(1->6)]-N-acetyl-beta-D-glucosaminyl}asparagine + GDP + H+.
Identifier: GO:0008424
Parent terms: is a alpha-(1->6)-fucosyltransferase activity; is a catalytic activity, acting on a glycoprotein
